# Myeloid cells, Gut

Organism: Homo sapiens
Source: singleCellBase
Tissue: Gut

Markers, PMID 32060101 (2):
FCGR3A, CD14

Markers, PMID 32060101 (3):
CD14, CD68, FCGR3A

Subtypes: Monocytes/macrophages
Papers: Single-Cell Genomic Characterization Reveals the Cellular Reprogramming of the Gastric Tumor Microenvironment
